Organism: Homo sapiens
Source: Enrichr library Jensen COMPARTMENTS
Set type: proteins located in a subcellular compartment
Resource: http://compartments.jensenlab.org/

Genes (157):
ACVR1, ACVR1B, ACVR1C, ACVR2A, ACVR2B, ACVRL1, AKT1, ALK, ARHGAP18, ASPN, B3GAT3, BAMBI, BAX, BMP15, BMP2, BMP4, BMP6, BMP7, BMPR1A, BMPR1B, BMPR2, CCN2, CCND1, CD8A, CDH1,
CDKN1A, COL1A2, CTDNEP1, CTNNB1, DYNLT4, E2F4, EGFR, EIF3I, ELF3, ELN, ENG, EWSR1, F2RL1, FBN1, FGF2, FIGLA, FKBP1A, FKBP1C, FNTA, FOXH1, GATA5, GDF11, GDF15, GDF2, GDF5,
GDF9, GIPC2, GIPC3, HGF, HRAS, HS6ST2, HSA-MIR-106B-5P, HSA-MIR-211-5P, HSA-MIR-425-5P, HSA-MIR-93-5P, ID1, ID2, IGF2R, IL11, INHBA, ITCH, IVD, JUNB, KRAS, KRT14, KRT16, LDLRAD4, LEPR, LHX6, LOX,
LTBP1, MAP2K7, MAP3K20, MAPK3, MAPK8, MET, MLH1, MMP1, MMP13, MMP2, MMP9, MSH2, MSH3, MSH6, MSTN, MYC, NLRP5, NOG, NPNT, NUDT1, PAPSS2, PAX9, PDGFA, PMEPA1, PMS1,
PMS2, PRRX1, PTH1R, PTHLH, RHOA, RHOB, RNF111, RNF115, RTCA, RUNX2, S100A8, SAMD7, SCUBE3, SEMA4C, SERPINE1, SFTPC, SIL1, SIX1, SKIL, SMAD2, SMAD3, SMAD4, SMAD5, SMAD6, SMAD7,
SMAD9, SMURF1, SMURF2, SNAI1, SNRPN, SPSB1, TAGLN, TGFB1, TGFB2, TGFB3, TGFBI, TGFBR1, TGFBR2, TGFBR3, THBS1, TIMP1, TIMP2, TNC, TP53, TRAF6, TWIST2, USP15, USP4, VASH2, VEGFA,
VEGFC, WNT1, WNT3A, WWOX, WWP1, ZFYVE16, ZFYVE9

Set: Transforming growth factor beta receptor homodimeric complex
